# epibranchial cartilage

Organism: Danio rerio
Source: Alliance of Genome Resources curated wild-type expression
Aspect: zebrafish anatomy

Pharyngeal arch cartilage that is bilaterally paired small rod-like cartilage which articulates laterally with ceratobranchial cartilage or bone.

Genes expressed here (1):
- neurod1 (neuronal differentiation 1): (Larval:Protruding-mouth, RNA in situ) PMID:27418670

Further genes annotated to more specific terms (2):
- dlx4b (distal-less homeobox 4b)
- dlx3b (distal-less homeobox 3b)

Identifier: ZFA:0001527
Synonyms: epibranchial cartilages
Parent terms: is a pharyngeal arch cartilage; part of pharyngeal arch 3-7 skeleton
Child terms with annotated genes: epibranchial 5 (2)
